# extrinsic component of omegasome membrane

Organism: Gallus gallus
Source: Gene Ontology annotations
Aspect: cellular component
Evidence codes: IBA biological aspect of ancestor; IEA electronic annotation

The component of the omegasome membrane consisting of gene products and protein complexes that are loosely bound to one of its surfaces, but not integrated into the hydrophobic region.

Genes annotated directly (2):
- ATG14 (autophagy related 14): is active in, IBA | located in, IEA
- ZFYVE1 (zinc finger FYVE-type containing 1): located in, IEA

Identifier: GO:0097629
Synonyms: extrinsic to omegasome membrane
Parent terms: is a extrinsic component of organelle membrane; part of omegasome membrane
